Disease: autosomal recessive nonsyndromic deafness 112
Species: Caenorhabditis elegans
Database: Alliance of Genome Resources disease annotations
Description: An autosomal recessive nonsyndromic deafness characterized by postlingual progressive sensorineural hearing impairment that has material basis in homozygous or compound heterozygous mutation in the BDP1 gene on chromosome 5q13.2.
Identifier: DOID:0111637
Synonyms: autosomal recessive deafness 112; BDP1-RELATED CONDITION; DFNB112; HEARING LOSS, AUTOSOMAL RECESSIVE 112
Parent terms: is a autosomal recessive nonsyndromic deafness
Evidence codes: IEA electronic annotation

Associated genes (1):
- vep-1 (Myb-like domain-containing protein): implicated via orthology, IEA based on BDP1 (Hsa)
